# TSC22D4 (TSC22 domain family member 4)

Organism: Homo sapiens
Source: GTRD 20.06
Method: at least one ChIP-seq meta-cluster of the factor in the promoter, -1000 to +100 bp from the transcription start site

Bound genes (2400):
A2M, AADACP1, AAMP, AARS2, AASS, ABALON, ABCA4, ABCA5, ABCA6, ABCC10, ABCC3, ABHD12, ABHD2, AC002128.2, AC002310.2, AC004053.1, AC004054.1, AC004233.1, AC004233.2, AC004241.4, AC004817.3, AC005224.1, AC005280.1, AC005520.5, AC005537.1,
AC007638.1, AC007639.1, AC007881.3, AC008280.3, AC008440.3, AC008569.1, AC008592.2, AC008686.1, AC008735.2, AC008750.5, AC009086.2, AC009133.2, AC009133.4, AC009269.5, AC010205.1, AC010327.5, AC010333.3, AC010504.1, AC010976.1, AC011450.1, AC012184.1, AC012409.1, AC013549.3, AC013565.3, AC013762.1,
AC015802.5, AC015813.1, AC015936.2, AC016405.2, AC017104.3, AC020891.2, AC020978.4, AC022146.2, AC022509.4, AC022511.1, AC024267.3, AC025259.1, AC025271.3, AC026202.2, AC026803.2, AC027601.3, AC064801.1, AC068675.1, AC073283.2, AC073655.1, AC074327.1, AC078883.2, AC078962.3, AC079305.1, AC083843.2,
AC084018.2, AC084871.1, AC087521.3, AC092120.1, AC092143.2, AC092171.4, AC092941.2, AC092944.1, AC093503.2, AC093512.1, AC093620.1, AC093732.1, AC096920.1, AC098934.4, AC099343.2, AC103591.3, AC103858.1, AC104695.4, AC105105.1, AC106028.2, AC107884.2, AC108463.2, AC109347.2, AC111182.1, AC114271.1,
AC114401.1, AC116025.2, AC119396.1, AC124067.4, AC124276.1, AC124861.1, AC133919.2, AC135178.4, AC137579.1, AC145207.2, AC145207.7, AC242426.2, AC242426.3, AC243585.2, AC245014.3, AC245052.1, AC254633.1, ACAA1, ACACB, ACADSB, ACBD5, ACE2, ACE2-DT, ACKR2, ACKR3,
ACOT7, ACOX1, ACOX2, ACOXL, ACP2, ACSL5, ACSL6, ACSL6-AS1, ACSM1, ACSM3, ACTB, ACTG1, ACVR1, ACY1, ACY3, ADAP1, ADARB1, ADARB2, ADD3, ADGRA3, ADH4, ADPRHL1, ADRA1D, ADSS1, AFF3,
AFG3L2, AFP, AGAP1-IT1, AGAP3, AGBL2, AGMAT, AGPAT3, AGT, AGXT, AHCYL1, AHNAK, AHSG, AIFM2, AIG1, AJ009632.2, AJUBA, AK6, AKAP1, AKAP1-DT, AKAP13, AKAP2, AKAP8, AKR1D1, AKT1, AKT1S1,
AL031123.2, AL050320.1, AL078612.1, AL117332.1, AL121845.4, AL121985.1, AL132711.1, AL132712.1, AL132801.1, AL137802.2, AL138762.1, AL138966.2, AL139230.1, AL139412.1, AL157400.3, AL157400.5, AL158207.2, AL158817.1, AL160291.1, AL160408.2, AL161669.1, AL161937.1, AL163953.1, AL353747.2, AL354892.1,
AL355076.2, AL355870.1, AL356309.1, AL356310.1, AL356488.2, AL357033.3, AL358613.2, AL360012.1, AL391095.3, AL391834.2, AL450468.2, AL451085.1, AL513165.1, AL589990.1, AL590133.1, AL645608.1, AL662844.4, ALAS1, ALDH1A2, ALDH3A2, ALDH3B1, ALDH6A1, ALDOA, ALG1, ALG11,
ALKBH3-AS1, AMBP, AMDHD2, AMH, AMOTL2, AMPD2, ANGPTL1, ANGPTL6, ANGPTL8, ANK2, ANKAR, ANKRD1, ANKRD13A, ANKRD13D, ANKRD24, ANKRD55-AS1, ANKRD65, ANKS4B, ANXA2, ANXA9, AOC4P, AP000769.2, AP001160.3, AP001189.4, AP001363.2,
AP002761.4, AP003068.1, AP003306.1, AP005329.3, AP1AR, AP2A2, AP3M2, AP3S2, APOA1, APOA2, APOA5, APOB, APOC2, APOC3, APOL1, APOL2, APOL6, APOLD1, APTX, ARG2, ARHGAP1, ARHGEF1, ARHGEF16, ARHGEF17, ARHGEF17-AS1,
ARHGEF2, ARHGEF2-AS1, ARHGEF37, ARHGEF40, ARID1A, ARID5B, ARL5B, ARLN, ARNT, ARRB1, ARRDC2, ARSB, ASB1, ASB9, ASCC2, ASGR1, ASGR2, ASH2L, ASPSCR1, ASTL, ATAD2, ATAT1, ATF1, ATF3, ATF6,
ATF6-DT, ATP1B1, ATP2A2, ATP6V0B, ATP6V0D1, ATP6V0D1-DT, ATP6V1G2, ATP6V1G2-DDX39B, ATP7B, ATP8B2, ATXN7, AURKA, AURKB, AUTS2, AVPI1, AXIN2, AZIN1, B2M, B3GALT4, B3GAT3, B4GALT6, BACE1, BAIAP2, BANF1, BATF,
BATF2, BAX, BAZ2A, BBC3, BBIP1, BBOX1, BCAM, BCAN-AS2, BCAT2, BCL2, BCL2A1, BCL3, BCL6, BCL9L, BCRP3, BDH1, BFSP2, BHLHA15, BHLHE40, BHLHE40-AS1, BIRC3, BKGD, BMF, BNIPL, BOLA1,
BPHL, BPIFB2, BRCA1, BSCL2, BTBD19, BTG1, BX284668.6, C11orf52, C11orf98, C12orf42, C12orf57, C18orf32, C19orf12, C19orf53, C1orf174, C1QTNF6, C2, C20orf204, C3, C4orf46, C6orf47, C8B, C9, CA5A, CAB39,
CACNA1A, CALD1, CAMK1, CAMK2D, CAMK2N1, CAPG, CAPN10, CAPZA1, CAPZA2, CARD10, CARHSP1, CASC3, CASP8, CASP9, CASTOR3P, CATSPERD, CAVIN3, CCDC106, CCDC107, CCDC121, CCDC124, CCDC142, CCDC159, CCDC163, CCDC167,
CCDC192, CCDC47, CCDC57, CCDC86, CCDC9, CCDC90B, CCL20, CCL3, CCN1, CCN2, CCND1, CCNL1, CCNT1, CCT7, CD19, CD22, CD2BP2, CD37, CD48, CD58, CD63, CD63-AS1, CD68, CD70, CD99,
CD99P1, CDC14A, CDC14B, CDC42EP1, CDC7, CDH24, CDHR2, CDIP1, CDK11A, CDK3, CDK4, CDK5, CDK5RAP1, CDK5RAP2, CDK6, CDK6-AS1, CDKN1A, CDKN2AIP, CEACAM16-AS1, CEBPB-AS1, CELSR1, CELSR3, CENATAC, CENPQ, CEP112,
CEP95, CERS2, CES1, CFAP298, CFAP298-TCP10L, CFAP57, CFAP61, CFAP65-AS1, CFAP74, CFB, CFDP1, CFLAR, CHD1, CHD2, CHD9NB, CHILL1, CHMP1B, CHMP2A, CHN2, CHPT1, CHST13, CHST15, CIC, CIRBP, CISD1,
CITED2, CKS1B, CLASP1, CLDN14, CLDN15, CLDN19, CLDN6, CLDND1, CLEC16A, CLEC2D, CLIC1, CLIC4, CLIC5, CLIP1, CLK3, CLK4, CLN8, CLN8-AS1, CLU, CMTM8, CNIH3, CNOT2, CNPY4, CNR1, COBLL1,
COG1, COL16A1, COL18A1-AS2, COPS4, COPS7A, COQ6, COQ8B, CORO1C, COX18, COX20, COX7CP3, CPD, CPLX2, CPOX, CPPED1, CRAT, CREB3L2, CREBRF, CRK, CRKL, CROCCP2, CRY1, CRY2, CSF3, CSKMT,
CSNK1A1, CSNK1D, CSRNP1, CST5, CSTF1, CTDSP1, CTNND1, CTSA, CTSB, CTSS, CUEDC1, CUL7, CUX1, CYB5A, CYGB, CYP27A1, CYP3A43, CYP4F12, CYP4F3, CYREN, DAB2, DAGLB, DANCR, DARS1-AS1, DBNDD1,
DBP, DCAF11, DCAF5, DCDC1, DCUN1D4, DDAH2, DDB2, DDC, DDIT4, DDIT4-AS1, DDX42, DDX5, DEAF1, DECR2, DENND10, DENND2B, DENND3, DENND4A, DENND5B-AS1, DEPP1, DGAT2, DGLUCY, DHRS3, DHX33, DHX8,
DIP2C-AS1, DIXDC1, DKK1, DLC1, DLGAP4-AS1, DNAJB14, DNAJB2, DNAJB4, DNAJC25, DNAJC25-GNG10, DNAJC9-AS1, DNASE1L3, DNPEP, DNPEP-AS1, DOCK6, DOK4, DPAGT1, DPH3, DPM3, DPP3, DQX1, DR1, DRC4, DRC7, DRG2,
DSP, DSP-AS1, DTX1, DTX3L, DUSP1, DUSP10, DUSP2, DUSP22, DUSP3, DUSP6, DVL2, DYNLT4, DYRK1B, EARS2, EBI3, ECH1, EDEM1, EEF1A1, EEF1B2, EEF1G, EEIG1, EEPD1, EFCAB12, EFNA1, EFNA5,
EGOT, EHBP1, EHBP1L1, EHD1, EIF1, EIF1AD, EIF3D, EIF4A1, EIF4A2, EIF4EBP3, ELL, ELL2, ELOVL6, ELP3, EMC1, EMC9, ENC1, ENO3, ENOPH1, ENPP3, ENSG00000139323, ENSG00000156273, ENSG00000158747, ENSG00000166848, ENSG00000167807,
ENSG00000176654, ENSG00000179362, ENSG00000181222, ENSG00000186301, ENSG00000188365, ENSG00000197099, ENSG00000198106, ENSG00000205534, ENSG00000206828, ENSG00000213016, ENSG00000213946, ENSG00000214646, ENSG00000215154, ENSG00000215483, ENSG00000217825, ENSG00000218617, ENSG00000223473, ENSG00000223635, ENSG00000223745, ENSG00000223799, ENSG00000224093, ENSG00000224157, ENSG00000224467, ENSG00000224916, ENSG00000224988,
ENSG00000225650, ENSG00000225760, ENSG00000226025, ENSG00000226242, ENSG00000226441, ENSG00000226580, ENSG00000227014, ENSG00000227036, ENSG00000227634, ENSG00000227710, ENSG00000227775, ENSG00000227925, ENSG00000228288, ENSG00000228327, ENSG00000228350, ENSG00000228639, ENSG00000228750, ENSG00000228816, ENSG00000228903, ENSG00000229052, ENSG00000229143, ENSG00000229167, ENSG00000229862, ENSG00000229947, ENSG00000230284,
ENSG00000230438, ENSG00000230647, ENSG00000230695, ENSG00000230832, ENSG00000230952, ENSG00000231170, ENSG00000231188, ENSG00000231196, ENSG00000231544, ENSG00000231988, ENSG00000232117, ENSG00000232874, ENSG00000233038, ENSG00000233255, ENSG00000233396, ENSG00000233547, ENSG00000233626, ENSG00000234690, ENSG00000235088, ENSG00000235689, ENSG00000235848, ENSG00000236591, ENSG00000236751, ENSG00000236807, ENSG00000236930,
ENSG00000237298, ENSG00000237797, ENSG00000237854, ENSG00000237888, ENSG00000238018, ENSG00000238094, ENSG00000240180, ENSG00000240216, ENSG00000241146, ENSG00000242735, ENSG00000243832, ENSG00000244167, ENSG00000244255, ENSG00000244717, ENSG00000245322, ENSG00000245468, ENSG00000245750, ENSG00000245904, ENSG00000246334, ENSG00000247317, ENSG00000247844, ENSG00000248235, ENSG00000248461, ENSG00000248884, ENSG00000249572,
ENSG00000249673, ENSG00000249740, ENSG00000249898, ENSG00000250264, ENSG00000250282, ENSG00000251675, ENSG00000251685, ENSG00000252192, ENSG00000253196, ENSG00000253257, ENSG00000253320, ENSG00000253552, ENSG00000253669, ENSG00000253701, ENSG00000253852, ENSG00000254233, ENSG00000254979, ENSG00000255144, ENSG00000255182, ENSG00000255234, ENSG00000255432, ENSG00000255508, ENSG00000255517, ENSG00000255585, ENSG00000255968,
ENSG00000256950, ENSG00000257135, ENSG00000257512, ENSG00000257839, ENSG00000257878, ENSG00000258017, ENSG00000258082, ENSG00000258404, ENSG00000258457, ENSG00000258728, ENSG00000259003, ENSG00000259132, ENSG00000259251, ENSG00000259409, ENSG00000259579, ENSG00000259641, ENSG00000259699, ENSG00000259738, ENSG00000259943, ENSG00000259953, ENSG00000260156, ENSG00000260219, ENSG00000260285, ENSG00000260352, ENSG00000260526,
ENSG00000260669, ENSG00000260729, ENSG00000261348, ENSG00000261459, ENSG00000261574, ENSG00000262099, ENSG00000262294, ENSG00000262352, ENSG00000262481, ENSG00000262772, ENSG00000263934, ENSG00000264772, ENSG00000265451, ENSG00000265799, ENSG00000266304, ENSG00000266575, ENSG00000266929, ENSG00000266997, ENSG00000267002, ENSG00000267084, ENSG00000267140, ENSG00000267168, ENSG00000267340, ENSG00000267446, ENSG00000267477,
ENSG00000267484, ENSG00000267530, ENSG00000267598, ENSG00000268744, ENSG00000268870, ENSG00000269968, ENSG00000270084, ENSG00000271380, ENSG00000272273, ENSG00000272277, ENSG00000272524, ENSG00000272677, ENSG00000272896, ENSG00000272911, ENSG00000273047, ENSG00000273171, ENSG00000273654, ENSG00000275161, ENSG00000275944, ENSG00000276470, ENSG00000277108, ENSG00000278050, ENSG00000278144, ENSG00000278400, ENSG00000278773,
ENSG00000278952, ENSG00000279164, ENSG00000279368, ENSG00000279407, ENSG00000279602, ENSG00000279691, ENSG00000279748, ENSG00000279775, ENSG00000279852, ENSG00000279859, ENSG00000280057, ENSG00000280151, ENSG00000280326, ENSG00000280357, ENSG00000280607, ENSG00000280893, ENSG00000281162, ENSG00000282988, ENSG00000283299, ENTPD1-AS1, ENTPD2, ENTPD5, EPCAM, EPHA2, EPHX1,
EPN1, EPO, EPOR, EPS8L2, ERI2, ESCO1, ESPN, ESRP2, ESYT1, ETF1, ETFA, ETFDH, ETNK2, ETV4, EVL, EXOC3L4, EXOSC6, F10, F12, F2, F7, FABP1, FADS2, FAM107B, FAM13A,
FAM169A, FAM186A, FAM3B, FAM81A, FAM86B3P, FAS, FBLN1, FBXL17, FBXL18, FBXL8, FBXO17, FBXO31, FCER2, FCHO2, FCHSD2, FDX2, FEM1B, FERMT3, FGA, FGD4, FGFR4, FGG, FGL1, FIGN, FLOT1,
FLT3LG, FN1, FNBP1, FNDC3B, FOSB, FOSL1, FOSL2, FOXA2, FOXN2, FOXN3, FOXP1, FOXQ1, FSD1, FST, FTCDNL1, FTL, FUOM, FUT5, FUZ, FXYD2, FYN, G3BP2, G6PC1, GABARAP, GABRE,
GALK1, GALT, GAN, GANC, GAS5, GATAD2B, GATB, GCA, GCAT, GCDH, GCN1, GCNT1, GCNT2, GCSAM, GDF15, GET1, GFER, GGA3, GGCX, GHRL, GINS1, GINS3, GK, GLMP, GLS2,
GLT8D1, GLTPD2, GMDS, GMIP, GMPPB, GNA15-DT, GNAL, GNB1L, GNG4, GOT1, GOT1-DT, GPBP1, GPER1, GPI, GPN1, GPNMB, GPR160, GPR35, GPR55, GPRC5C, GPT, GPT2, GPX1, GRAMD2A, GRB7,
GREB1, GSDMD, GSE1, GSTO1, GTF2F2, GTF2H2C, GTF2IP9, GTF3C1, H2AC6, H2AC7, H2BC13, H2BC14, H2BC21, H2BC5, H2BC8, H4C16, H4C2, H4C4, HAAO, HADHA, HADHB, HAL, HAMP, HAVCR1, HBP1,
HCG20, HCG27, HDAC5, HECTD3, HECW2-AS1, HEG1, HELB, HERPUD1, HES1, HES4, HEXA, HEXA-AS1, HEXIM2-AS2, HGD, HIBADH, HIF1A, HISLA, HIVEP1, HIVEP2, HLA-DMB, HLA-DPA1, HLA-DPB1, HLA-DRA, HMGCL, HMGXB3,
HMOX1, HNF1A, HNF1A-AS1, HNF4A-AS1, HNF4G, HNMT, HNRNPA1, HNRNPA1P49, HNRNPD, HNRNPDL, HNRNPF, HNRNPH1, HNRNPK, HPCAL1, HPD, HPN, HRCT1, HS1BP3-IT1, HS3ST3B1, HSD17B11, HSD17B8, HSPA1A, HSPA1L, HSPD1, HSPE1,
HSPE1-MOB4, HTT, HYAL2, ICAM1, ICAM4, ID1, ID2-AS1, IDH1, IDH1-AS1, IDI1, IDI2-AS1, IER2, IER3, IFI30, IFI35, IFI6, IFIH1, IGF1R, IGF2BP3, IGFBP1, IGHV3-21, IGLC2, IGSF23, IKBKB-DT, IKBKG,
IKZF2, IKZF4, IKZF5, IL13RA1, IL1RN, IL21R, IL32, IL40, IL4R, IL5, IL6ST, IL7, ILK, IMP3, INHA, INHBE, INO80B, INO80B-WBP1, INO80C, INPP1, IQCN, IQGAP2, IQSEC3, IRAG2, IRF2,
IRF2-DT, IRF2BP2, IRF2BPL, IRF8, IRF9, IRS1, ISG15, ISL2, IST1, ITGAL, ITGB1BP2, ITGB2, ITGB5, ITPKC, ITPR2, ITPR3, IVL, JAGN1, JAML, JOSD1, JUN, KANK1, KANSL3, KARS1, KAT14,
KAZALD1, KCTD10, KCTD11, KDM6B, KDSR, KIAA0319L, KIAA1217, KIF21A, KIF26B, KIFC3, KLC4, KLF10, KLF13, KLF6, KLHDC7A, KLHL12, KLHL21, KLKP1, KRABD2, KRT18, KRT8, KRTAP3-1, KSR1, KYAT1, KYAT3,
L3MBTL1, LARP1, LARS2, LATS2, LBX2-AS1, LCAT, LCK, LDHA, LDLRAD4, LEAP2, LGALS1, LGI4, LGR4, LGR5, LIME1, LIN52, LIN54, LINC-PINT, LINC00112, LINC00216, LINC00242, LINC00479, LINC00515, LINC00870, LINC00957,
LINC01101, LINC01124, LINC01134, LINC01258, LINC01270, LINC01275, LINC01278, LINC01291, LINC01293, LINC01366, LINC01409, LINC01480, LINC01484, LINC01485, LINC01531, LINC01767, LINC01770, LINC01775, LINC01776, LINC01820, LINC01843, LINC01909, LINC01910, LINC02028, LINC02166,
LINC02227, LINC02265, LINC02280, LINC02288, LINC02331, LINC02363, LINC02389, LINC02392, LINC02410, LINC02579, LINC02642, LINC02898, LINC02909, LINC02971, LINC03011, LINC03034, LINC03062, LINC03064, LINC03143, LINC03146, LITAFD, LMNTD2, LMO7, LNCATV, LOC100128362,
LOC100131496, LOC100505985, LOC100652967, LOC101926907, LOC101927702, LOC101928450, LOC102723834, LOC102724877, LOC105369167, LOC105371734, LOC105372165, LOC105372988, LOC105375070, LOC124900275, LOC124900306, LOC124900322, LOC124900352, LOC124900399, LOC124900436, LOC124900476, LOC124901355, LOC124903567, LOC124904048, LOC124904072, LOC124904154,
LOC124904634, LOC124904686, LOC124904695, LOC127814295, LOC388282, LONP1, LONRF1, LONRF3, LPCAT1, LPCAT3, LPP, LRIG1, LRMDA, LRRC37A5P, LRRC8A, LSS, LTB4R2, LTO1, LY86, LY86-AS1, LYRM7, LYSMD4, LZTFL1, LZTS3, MAB21L3,
MAB21L4, MACF1, MAF, MAFF, MAFG, MAFK, MAGI2-AS3, MALAT1, MAN2C1, MAP1LC3B, MAP1LC3B2, MAP2K3, MAP3K2, MAP3K2-DT, MAP3K8, MAPK6, MAPK6-DT, MAPKAP1, MARCHF6, MARCHF8, MARCKS, MARS1, MASCRNA, MASP1, MAST3,
MAZ, MBD6, MBP, MCF2L, MCL1, MCM10, MCM3AP-AS1, MDC1, MDK, MDM2, MDP1, MED15, MED23, MED25, MED26, MEF2A, MEF2C, MEPCE, MGLL, MGRN1, MGST2, MIA2, MIA3, MID1IP1, MIDEAS,
MIDN, MIER1, MILIP, MIMS1, MIR155HG, MIR17HG, MIR1915, MIR1915HG, MIR194-2HG, MIR22HG, MIR300, MIR3142HG, MIR3189, MIR320A, MIR325HG, MIR375, MIR4425, MIR4437, MIR4462, MIR4493, MIR4505, MIR4512, MIR4522, MIR4530, MIR4638,
MIR5087, MIR548H2, MIR5695, MIR5707, MIR6089, MIR6821, MIR7973-2, MISFA, MIX23, MIXL1, MLEC, MLLT10, MLLT3, MMP15, MMUT, MOB3A, MOB4, MOGAT3, MORN4, MOV10, MOV10L1, MPG, MPND, MPP1, MPST,
MRNIP, MRNIP-DT, MRPL2, MRPL24, MRPL34, MRPL46, MRPL53, MRPL55, MRPS27, MRPS31, MRPS7, MS4A1, MSANTD3, MSH4, MSH5, MSH5-SAPCD1, MTF2, MTFR2, MTHFD1L, MTMR12, MTMR4, MTRF1L, MTSS1, MTUS1, MTUS1-DT,
MUC12-AS1, MUS81, MVB12B, MX1, MXRA7, MYADM, MYG1, MYH7, MYL12A, MYL6, MYLK3, MYOM3, MYORG, N4BP2L1, NAALADL1, NAB2, NAGK, NAGLU, NAGPA-AS1, NANOS3, NAPA, NAPG, NAPSB, NAT10, NAV2,
NBR1, NCAPD3, NCF2, NCOA4, NDEL1, NDRG1, NDUFA3, NDUFAF1, NDUFAF5, NDUFS1, NEAT1, NEDD4, NEDD4L, NEK2, NEK7, NEK8, NELFCD, NEMP1, NEPRO-AS1, NEURL2, NEUROG2, NFATC3, NFE2L2, NFE2L3, NFIA,
NFIC, NFKBIA, NFKBIE, NFKBIL1, NFYA, NGEF, NHERF1, NHERF2, NHSL1, NIBAN2, NIBAN3, NIFK-AS1, NKD1, NKPD1, NLRC4, NME6, NOL4L, NOLC1, NOMO3, NOP16, NORAD, NOSIP, NOXO1, NPAS1, NPC1,
NPM1, NPPA-AS1, NPSR1-AS1, NQO1, NQO1-DT, NQO2, NQO2-AS1, NR0B2, NR1D1, NR1H2, NR1H3, NR2F1, NR2F6, NR4A1, NR4A3, NRAS, NREP, NRL, NRP1, NRSN2, NRXN3, NSL1, NSMCE3, NSMF, NSUN6,
NT5M, NUB1, NUCLEOLIN, NUDC, NUDT15, NUDT18, NUF2, NUP133, NUP93, NUTF2, NXN, OARD1, OAS3, OBSL1, ODC1, OGDH, OGFR-AS1, OLFML3, OR7E14P, ORM1, OSBPL6, OSBPL9, OSER1, OSER1-DT, OSGIN1,
OSMR, OXNAD1, P2RX6, P3H2, PABPC1L, PACRG, PACSIN2, PACSIN3, PAH, PAM16, PANK1, PANK2, PAOX, PARN, PARP10, PARP12, PARP2, PARP9, PARVG, PASK, PATL2, PBDC1, PC, PCBP1-AS1, PCBP4,
PCCB, PCGF2, PCGF5, PCK1, PCK2, PCLAF, PCSK9, PDE9A, PDGFB, PDGFRB, PDLIM1, PDLIM2, PDSS1, PDXK, PDZK1, PDZK1IP1, PELATON, PER1, PERP, PES1, PFDN4, PGC, PGF, PGS1, PHF8,
PHKB, PHLDA1, PHLDB1, PHYH, PICALM, PIEZO2, PIGL, PIK3CD-AS1, PIK3R1, PIKFYVE, PIM1, PIP4K2B, PIPOX, PKP4, PLA1A, PLA2G6, PLAAT5, PLAU, PLD1, PLEC, PLEK, PLEKHB1, PLEKHG1, PLEKHG6, PLG,
PLIN2, PLK3, PLSCR4, PLXNB1, PLXND1, PNKD, PNPLA2, POFUT3, POFUT4, POGLUT1, POLB, POLDIP3, POLG, POLG-DT, POLG2, POLR1H, POLR1HASP, POLR2H, POLR3D, POMP, POR, PPARA, PPARGC1A, PPCDC, PPFIBP2,
PPM1A, PPP1R11, PPP1R14B-AS1, PPP1R15A, PPP1R16A, PPP1R37, PPP2R1B, PPP4R3A, PPT2, PPT2-EGFL8, PPTC7, PRADC1, PRAP1, PRCC, PRDX1, PREB, PRKAG1, PRKG1-AS1, PRKN, PRODH2, PROZ, PRPF40A, PRPF40B, PRR11, PRR5,
PRR7, PRRG2, PRRT1, PRRT2, PRSS36, PRXL2A, PSMA3-AS1, PSMC3IP, PSMD14, PSMD14-DT, PSMD9, PSME1, PSTPIP1, PTCH1, PTGDR2, PTP4A2, PTPA, PTPN14, PTPN6, PTPRG, PTPRH, PTRH1, PTRH2, PUM2, PUS10,
PWP1, PWWP3A, PYGO2, QNG1, R3HDM2, R3HDM2-DT, RAB11A, RAB17, RAB17-DT, RAB26, RAB30, RAB30-DT, RAB31, RAB37, RAB5IF, RAD17, RAD23A, RALGPS2, RANGRF, RAP1GAP, RARA, RASSF7, RBM23, RBM3, RBM4,
RBMXL1, RBP4, RCAN1, RCC1, RCL1, REC8, REXO4, REXO5, RFFL, RFTN1, RGL2, RGN, RGS1, RGS20, RGS3, RGS5, RHBDF1, RHEX, RHOH, RIC1, RIGI, RIMOC1, RIT1, RMDN2, RMI1,
RMI2, RMP64, RN7SL121P, RN7SL346P, RN7SL36P, RN7SL38P, RN7SL632P, RNA5SP146, RNA5SP40, RNA5SP429, RNASEH1, RNASEH1-DT, RNF103-CHMP3, RNF111, RNF128, RNF168, RNF19A, RNF225, RNF38, RNF43, RNF6, RNH1, RNMT, RNU1-1, RNU11,
RNU12, RNU2-2, RNU2-63P, RNU4-1, RNU4-2, RNU4-38P, RNU4ATAC, RNU5A-1, RNU5B-1, RNU5B-4P, RNU5D-1, RNU5E-1, RNU5E-4P, RNU5E-6P, RNU6-563P, RNU6-880P, RNU7-1, RNVU1-14, RNVU1-15, RNVU1-2, RNVU1-21, RNVU1-26, RNVU1-28, RNVU1-2A, RNVU1-31,
RNVU1-34, RNVU1-6, RNY4P10, RO60, RPA2, RPAP1, RPH3AL, RPL13A, RPL17P2, RPL22P19, RPL23, RPL27, RPL27A, RPL3, RPL35AP17, RPL4, RPL5, RPL7P50, RPL9P14, RPL9P24, RPLP2P4, RPN1, RPPH1, RPRD1B, RPS11,
RPS14, RPS15AP29, RPS3A, RPS7, RPS8, RPS9, RRAGA, RRAS, RRBP1, RTN4, RUSC1, RXFP4, RXRB, S100A16, S100A2, S100P, S100PBP, SAFB2, SAMD4A, SANBR, SARDH, SAT2, SAXO1, SBNO2, SCAANT1,
SCAMP3, SCAP, SCARA3, SCARNA2, SCD, SCIRT, SCNN1A, SCNN1D, SCO2, SCP2, SCRIB, SCYL1, SDHAF3, SEC23A, SEC61A2, SECISBP2L, SECTM1, SEH1L, SELENOO, SELENOP, SEMA3B, SEMA4C, SEMA4D, SEPTIN10, SEPTIN8,
SEPTIN9, SEPTIN9-DT, SERGEF, SERP1, SERPINA1, SERPINA11, SERPINA7, SERPINB1, SERPINB8, SERPINB9, SERPINE1, SERPINF1, SERPINF2, SERPING1, SERTAD2, SETD5, SF3A2, SFPQ, SFXN3, SFXN5, SGK2, SH2D6, SH3BP1, SH3BP4, SH3D19,
SH3GL1, SH3PXD2A, SH3TC1, SH3YL1, SHANK2, SHBG, SHFL, SHOC2, SHQ1, SIAH2, SIRT4, SIX5, SKA2, SLAIN1, SLAMF1, SLC12A8, SLC13A3, SLC15A4, SLC16A3, SLC16A5, SLC20A1, SLC22A11, SLC22A23, SLC22A31, SLC23A1,
SLC25A10, SLC25A22, SLC25A25, SLC25A33, SLC25A34, SLC25A36, SLC25A45, SLC25A47, SLC27A5, SLC2A1, SLC2A1-DT, SLC2A14, SLC2A4RG, SLC2A9-AS1, SLC30A1, SLC33A1, SLC33A2, SLC34A3, SLC35A2, SLC35B2, SLC38A2, SLC39A11, SLC39A7, SLC3A2, SLC43A1,
SLC44A4, SLC45A4, SLC4A7, SLC50A1, SLC51B, SLC5A9, SLC61A1, SLC6A12, SLC75A1, SLC7A11, SLC7A6, SLC9A1, SLC9A5, SLCO2B1, SLCO4A1, SLCO4A1-AS1, SLF2, SMAD3-AS1, SMAD6, SMAD7, SMARCA2, SMARCD2, SMC3, SMG1, SMG6,
SMIM1, SMIM14, SMIM14-DT, SMOX, SNAP47, SNAPC5, SNHG1, SNHG29, SNHG3, SNHG32, SNORA1, SNORA21, SNORA26, SNORA33, SNORA3B, SNORA4, SNORA40, SNORA48, SNORA57, SNORA63, SNORA73A, SNORA8, SNORA81, SNORC, SNORD118,
SNORD13, SNORD22, SNORD25, SNORD26, SNORD27, SNORD28, SNORD30, SNORD35A, SNORD43, SNORD46, SNORD52, SNORD55, SNORD6, SNRPG, SNTB1-AS2, SNX24, SOAT2, SOCS1, SOD2, SORBS2, SORBS3, SORD2P, SORL1, SORL1-AS1, SORT1,
SOWAHC, SOWAHD, SP100, SP110, SP140L, SP3, SP5, SPAG8, SPATA1, SPATA20, SPATS2L, SPCS1, SPDYA, SPHK1, SPN, SPON2, SPPL2A, SPRED2, SPRY1, SQSTM1, SRARP, SREBF2, SRGN, SRP14-DT, SSC4D,
SSR4P1, SSTR5, SSTR5-AS1, SSUH2, ST3GAL1, ST3GAL6, ST6GAL1, ST6GALNAC6, STARD3NL, STAT1, STAT2, STAT3, STAT5B, STAT6, STK3, STK38L, STK40, STRIP1, STX10, STXBP1, SUB1, SULT1A2, SULT2A1, SUMF2, SUN2,
SYCE2, SYNPO2L, SYNRG, SYT8, SYT9-AS1, TACSTD2, TAF15, TAF1D, TAF9, TAFA5, TANK, TAP2, TARDBP, TARS1, TATDN2, TATDN3, TBC1D1, TBC1D10C, TBC1D14, TBC1D16, TBC1D17, TBC1D22A, TBC1D8, TBCB, TBCD,
TBILA, TBL1X, TBX3, TCAF1, TCEAL1, TCF3, TCF7, TCIRG1, TCTN1, TEAD1, TEAD4, TEN1-CDK3, TENT5A, TET3, TEX2, TF, TFAP4, TFB1M, TFEB, TFF3, TFR2, TFRC, TGFBI, TGFBR2, TGFBR3,
TGIF1, TGIF2, TGIF2-RAB5IF, TGILR, TGM5, TH2LCRR, THADA, THAP8, THAP9, THPO, TIGD2, TIMM13, TINAG, TINAGL1, TJP1, TJP2, TK1, TLCD1, TLCD2, TLE6, TLR1, TM4SF5, TM7SF2, TMBIM1, TMC6,
TMC8, TMCC1, TMCC3, TMCO6, TMEM123, TMEM127, TMEM140, TMEM141, TMEM150A, TMEM150B, TMEM177, TMEM179B, TMEM184A, TMEM223, TMEM230, TMEM250, TMEM256, TMEM277P, TMEM37, TMEM39A, TMEM51, TMEM51-AS1, TMEM82, TMEM87A, TMF1,
TMPRSS3, TMPRSS6, TMSB4X, TNC, TNFAIP3, TNFRSF10B, TNFRSF14, TNFSF14, TNIP2, TNS1, TNS2, TOB1, TOB1-AS1, TOB2, TOM1, TOMM20, TOMM40, TOR1B, TOR4A, TP53INP2, TPRN, TRADD, TRAF2, TRAJ31, TRAJ34,
TRAJ35, TRAJ44, TRAJ47, TRAJ49, TRAJ50, TRAJ7, TRAPPC6B, TRD-AS1, TREML1, TRIB1, TRIB3, TRIM29, TRIM41, TRIM44, TRIM47, TRIM50, TRIM56, TRIM69, TRIP4, TRMT61A, TRNP1, TSC22D1, TSKU, TSPAN31, TSPEAR-AS1,
TSPOAP1, TSPOAP1-AS1, TSSC4, TTC16, TTC3, TTC31, TTC39C, TTI2, TTLL4, TTR, TUBA1B, TUBA3FP, TUBB, TUBB3, TUBGCP6, TUSC2, TUT1, TWF2-DT, TXNIP, TXNRD2, TYW3, U62631.1, U73169.1, U91324.1, UBA2,
UBA6, UBA6-DT, UBAC2, UBALD2, UBC, UBE2C, UBE2D2, UBE2G2, UBE2I, UBE2Q1, UBE2R2, UBE2V2, UBE3B, UBFD1, UCHL5, UEVLD, UGDH, UGDH-AS1, UGGT1, UGT2A3, UGT2B10, UGT2B7, UHRF2, UICLM, ULK4,
UNC93A, UPF2, UPP1, UQCRB, UQCRB-AS1, UROD, USE1, USF1, USF2, USF3, USP2, USP3, USP30, USP36, USP39, USP4, USP43, USP54, USP9X, UTRN, VAMP8, VAT1, VAV2, VDAC3, VEGFA,
VEZF1, VILL, VMP1, VNN3P, VPS13C, VPS26B, VPS28, VPS35L, VPS45, VPS51, VSNL1, VTRNA1-1, VTRNA1-2, VWA7, WDPCP, WDR18, WDR26, WDR37, WDR59, WDR6, WDR62, WDR74, WDR81, WDR90, WIPI1,
WSB1, WSB2, WWC2, XPO6, XXYLT1, XXYLT1-AS2, XYLT1, YAP1, YARS1, YBX3, YJU2, YTHDF2, YWHAH-AS1, Y_RNA, Z82244.2, Z93241.1, Z93930.3, Z99572.1, ZBTB35, ZBTB38, ZBTB4, ZC3H10, ZC3H12A, ZC3H12D, ZC3H4,
ZC3H7A, ZCCHC2, ZCCHC4, ZCWPW1, ZDHHC18, ZDHHC8, ZFAND3, ZFAND3-DT, ZFAS1, ZFHX3, ZFP36L1, ZFR2, ZKSCAN8, ZMPSTE24, ZMYND11, ZMYND8, ZNF101, ZNF155, ZNF184, ZNF219, ZNF292, ZNF3, ZNF331, ZNF34, ZNF408,
ZNF410, ZNF443, ZNF491, ZNF503, ZNF503-AS2, ZNF513, ZNF532, ZNF609, ZNF646, ZNF653, ZNF668, ZNF669, ZNF688, ZNF747, ZNF747-DT, ZNF771, ZNF775-AS1, ZNF799, ZNF821, ZNHIT2, ZNRF1, ZPBP2, ZPLD2P, ZSWIM5, ZWILCH
